Curated Gene Ontology annotations of one organism
Evidence codes: ISS sequence or structural similarity

host cell cytoplasm (cellular component, GO:0030430)
- Q9DWR1 (Genome polyprotein): located in, ISS

host cell cytoplasmic vesicle membrane (cellular component, GO:0044162)
- Q9DWR1: located in, ISS

host cell membrane (cellular component, GO:0033644)
- Q9DWR1: located in, ISS

host cell mitochondrial outer membrane (cellular component, GO:0044193)
- Q9DWR1: located in, ISS

5'-3' RNA polymerase activity (molecular function, GO:0034062)
- Q9DWR1: enables, ISS

ribonucleoside triphosphate phosphatase activity (molecular function, GO:0017111)
- Q9DWR1: enables, ISS

Organism: Human hepatitis A virus Hu/Norway/NOR-21/1998
